Organism: Canis lupus familiaris
Source: Gene Ontology annotations
Aspect: molecular function
Evidence codes: IEA electronic annotation

Genes annotated directly (1):
- BAAT (bile acid-CoA:amino acid N-acyltransferase): enables, IEA

GO term: very long-chain fatty acyl-CoA hydrolase activity
Catalysis of the reaction: a very long-chain fatty acyl-CoA + H2O = a very long-chain fatty acid + CoA + H+. A very long-chain fatty acid has an aliphatic tail containing more than 22 carbons.
Identifier: GO:0052817
Parent terms: is a fatty acyl-CoA hydrolase activity
